Organism: Homo sapiens
Source: ChIP-Atlas target genes
Method: ChIP-seq peaks within 1 kb of the transcription start site, averaged over public experiments; at most 1,000 genes are listed

Genes ranked by mean peak score (1000):
NPAS4, XKR7, IQSEC3, MTRNR2L2, CPLX2, HTR5A, CELSR3, RAB37, MTRNR2L8, RANBP3, GCFC2, CHGB, ANKRD36, ABCC6, INSM2, RMND5A, BARHL1, ANKRD36C, EPM2A, SLC45A4, STX16, PMS2, AIMP2, PCNA, L1CAM,
EVI5, DTD2, KDM3A, GLRA1, NTSR2, KATNA1, TMEM106B, MAPK8IP2, SNRPB2, IKZF3, PTPRS, H4C12, MRPL44, TIGD1, EIF4E2, E2F6, SNRPB, LEMD3, ZCCHC3, POLE4, LHFPL5, CNPY3, HECTD1, MFF, NEURL2,
CTSA, DPY19L4, EPHA10, MOB4, CCDC88A, RABGGTA, UBE2Q1, AGPS, PET117, KAT14, CEP295, DNAJC11, DDX1, DHRS4L2, HEMK2, PIK3R3, LTV1, DHDDS, ACSL3, UTP11, PHF3, NRL, SLC7A6OS, PRMT7, ZNF337,
ANKRD36B, CCNL1, DCAF11, KANSL3, RBM28, ODC1, EFCAB13, HDAC2, CASC3, NAGK, USPL1, TM9SF1, HMGB1, FAM227B, DTWD1, POLR2J3, ZNF219, SLC25A21, SNAP25, NHLRC1, CCDC92B, MIA2, RNASEH1, LRP6, SLBP,
PGRMC2, HDAC4, ZC3H6, DYNLT2, ERMARD, USP42, RPS7, HAAO, CPQ, VGF, SRSF6, CDIP1, HBQ1, ABCB6, SCFD1, CENPA, PPP1R3C, DCP1A, VPS16, PCED1A, LATS1, COPS7B, ZFR, LCLAT1, PIGF,
CRIPT, RFC1, RAD50, AP3S2, UCHL5, RO60, RSPH3, VRK2, MRPL21, IGHMBP2, RPL31, ENOSF1, TRMT61B, IPO4, ABCA3, AAR2, FAM177A1, WTAP, STK25, SOD2, RANBP2, HEATR5A, PSMD3, STAT1, CMTR2,
MARCHF7, SST, NME6, SAYSD1, TCAIM, MED23, NDUFS3, KBTBD4, RNF130, H4C11, TMA16, NAA20, TMEM230, ITPRID2, CYP20A1, COCH, SECISBP2L, METTL9, PMVK, USP40, UCKL1, SRP54, PYURF, PIGY, HERC3,
WASHC2C, RBL1, GTF3C3, TSEN15, TOMM34, CDC14B, POLR1B, NCBP3, TMEM186, TBCD, PMM2, G2E3, CKLF-CMTM1, CKLF, ZFYVE27, SPAG4, PALB2, DCTN5, NUP54, MTX2, EIF2B3, CTNNB1, PHOSPHO2, CFAP210, LRRC37A3,
CYP27A1, TINF2, PTP4A2, PEDS1-UBE2V1, PEDS1, LDAH, ANKAR, STT3B, LAMP1, P4HA1, FUS, NME1-NME2, NME1, ATP5F1E, MFAP3, FAM114A2, EBAG9, ZNF23, NUF2, PLEKHM3, RWDD1, PPP4R3A, BCL7B, TUBGCP3, TEFM,
PRORP, PPP2R3C, NDUFS7, AARS2, MRPL45, OSBPL6, MTF2, HINT3, TATDN3, NSL1, MXD1, PLD6, MRPL3, MMAA, CYB5R4, SLC25A10, NOL7, GTF2H2C_2, GTF2H2, NOP14, LRRC59, H4C3, GRK4, DRAM1, BRMS1L,
ATP7B, ALG11, TRIP4, TRIM44, TOMM5, POGK, GDI2, ACYP2, THNSL1, PEX3, PDP2, ADAT2, PSMD7, NSFL1C, FOXJ3, MRPL40, HIRA, FAM133B, PUM2, GZF1, RPIA, RBM12, DNAH14, CPNE1, CISD1,
POLR3E, NFE2L2, CALM2, NUP62, IL4I1, ATF5, USP4, CERS6, STIP1, CHEK1, TOMM22, FANCL, ZSCAN30, TRDMT1, NCOA3, IFT38, TMEM18, PSMF1, MRPS5, HPCA, CDK5RAP1, ANO10, ABHD5, INTS12, HEXA,
GSTCD, PGBD5, GOSR2, FRA10AC1, VTA1, NMBR, EIF2D, COPS6, XRN2, TF, FER, DEPDC1B, LUC7L, SLC39A3, MIPOL1, WDR36, SCGN, NDUFAF5, GPN1, ESF1, CCDC121, RIF1, PTPRN, PKP4, NAGA,
SLC71A1, L3HYPDH, JKAMP, STX18, STAM2, NANP, CPPED1, WASHC4, TRPC4AP, EPS8, TARS3, FRG1, EAPP, DNMT3A, CHRM4, WFDC3, THUMPD1, STAT3, NOC3L, NFAT5, EPB41L4B, DNTTIP1, CWC25, EIF2S2, WDR74,
SNF8, NBPF1, CDC16, THOC3, C15orf61, COMMD1, AGK, SPHK1, DIMT1, SPNS1, ITFG2, HSPE1-MOB4, HSPE1, HSPD1, DARS1, COX18, ATIC, ACBD6, THUMPD3, SLC44A1, NUBP1, DCAF10, ZCCHC7, CD320, ATR,
OXA1L, HMGA1, SUPT3H, ROMO1, NFS1, WDR35, TRMT6, RPL37, RABL2B, MCM8, DDX56, POLR2C, ALDOA, NPPB, PCNX4, ATP6V1B2, ARHGAP5, AIP, TOB2, COIL, CDK5RAP3, C14orf119, ACIN1, PRPF40A, PDE7A,
H1-2, FBXW8, TMEM242, ADI1, NCOA5, CNPPD1, MRPL58, GTF2H2C, BUD13, SMAD5, RMDN2, GMNN, AHCTF1, UFL1, PGS1, GBE1, ATAD2B, AMZ2, ACAD9, RPS3A, RNF14, ORC2, NOTCH2NLC, HDDC2, GOPC,
CALM1, XKR9, SRRM3, NR0B2, LACTB2, ZNF248, USP47, MRPS31, CBX1, MRPS23, FBXW2, COPS7A, AATF, APMAP, XYLB, MTIF2, H4C15, H4C14, ZNF292, PLLP, MPHOSPH10, MCEE, LMCD1, CUL5, ALKBH2,
ZNF644, SRSF7, SLC25A36, SRSF1, CFL2, AHCY, OGDHL, GATAD2A, DHRS4, ZNF391, SLC35A3, AURKAIP1, UNC50, PSTK, PFN2, ERLIN1, COA5, CEP120, PEX39, ADAM17, PTPN1, PCMTD2, CRLS1, ATP5MC2, TCFL5,
SCAND1, NOTCH2NLA, LOC389831, ASCC3, TENT4A, SNRPD1, FAM120B, COG7, CDCA7, C2CD5, THUMPD2, SRP19, CCDC83, GORASP2, DR1, DENND6A, CLTC, BCL2L11, RGPD8, RGPD6, RGPD5, KIF2A, DBI, CNTRL, C5,
C2orf76, ARL6IP1, TMEM181, EDC4, DPP8, CTR9, BMS1, AP5S1, UGGT1, SF3A2, RTF2, PLEKHJ1, NUP153, MRPL38, MPHOSPH6, DDX59, SNX5, RIOK1, PPM1D, MGME1, CAGE1, TTLL4, TMX3, RPP38, DCTN1,
CCDC102B, ANXA4, ZKSCAN2, SLC35F5, RAD54L2, PGAP2, MTHFS, ETNK1, ARFGAP3, SLC24A1, SEH1L, INTS14, ESCO1, DNA2, PRR3, OSTM1, MBIP, MAPK1IP1L, GNL1, ANKEF1, ZNF76, MYH7B, LOC100287896, LIPT2, GSS,
GINS3, CBFB, ALG1, TTI1, RPRD1B, PCK2, MRPL19, MDP1, SLX9, TRA2B, TBC1D15, SMPDL3A, PTDSS1, PNN, MTERF3, HEXB, VPS29, TBX3, RAD9B, ARL6IP6, SDHAF3, RBM45, FASTKD1, RTEL1, MAPK6,
GINS1, CSTF1, AURKA, THTPA, SMIM26, SF3B6, NXT1, FAM228B, ADPRS, SPAG16, MRPL53, MITD1, IST1, DUS1L, APOB, ZSCAN12, TAF1B, NFX1, NBN, FOXQ1, EEF1E1, DDX18, ATRN, USP37, TXNDC15,
REXO5, ERI2, CX3CL1, CNOT9, CFDP1, PTPN4, PTCD1, IDH3B, ICE2, GCN1, FUCA2, CPSF4, CDC73, ANAPC11, ALYREF, ACTR3, KCNK12, IMP4, VMA22, ATXN2L, AGMAT, PGBD2, NUS1, FASTKD4, SAR1B,
RHBDD1, IRS1, BLOC1S6, ZAR1L, RNF115, POLR3C, ESYT2, BRCA2, SECISBP2, PDCD6IP, MAPK8, CSE1L, BRWD1, ZNF621, ZGPAT, TIMM21, SNAI1, RAP1GAP, NR1D1, FBXO15, ARFRP1, RPP40, PRKDC, PAQR7, MRPS35,
MCM4, ARL14EP, TRIB1, TMEM14A, SNX13, NT5DC1, KNOP1, RNF227, NBR1, LRRC57, HAUS2, ZSWIM7, ZNF425, ZNF398, ZBTB9, TTC19, TRAPPC6B, SEC23A, RNF149, RCBTB2, MRPL27, HAUS4, EME1, CTSL, COX16,
CNBP, ZNF843, UTP18, TEX14, SREK1, RAD51C, PRKRA, PJVK, MBTD1, CCNC, AKAP10, LRP2BP, EEF1AKMT1, ANKRD37, TRIAP1, SULT6B1, STEAP2, SERP1, RPTOR, NDUFAF1, KAT7, EIF2A, DRC8, CEBPZOS, SURF6,
SIRT1, RUSF1, NSUN5, GTF2H3, EPB41L5, EIF2B1, DUS2, DDX28, CBLL1, ATP5MC3, TACO1, SOX12, RPL37A, MRPL39, KDM1A, HES6, XTBD1, TFRC, TANK, POLDIP3, PARL, MRNIP, KIF3B, KANK1, CLK1,
CCAR2, SMG1, RRN3, PM20D2, EIF3C, CLCC1, BIRC6, AGL, ZNFX1, TRAPPC12, STARD4, SLC38A1, SLC30A6, SCOC, NAE1, COA7, CDPF1, CCT4, VPS33A, TOP3B, LRIF1, DHX40, ZNF596, YTHDF1, TMEM217,
TBC1D22B, PPP4R3B, NRSN2, NOB1, FIP1L1, ASNSD1, ASDURF, UNC80, LRRC58, H3C3, GLS2, FBXO48, APLF, TVP23B, SNX17, RPS15A, PYGB, MNAT1, HEXIM2, GNPDA2, TIMCC, EIF2B4, DMTF1, CYP51A1, CENPS-CORT,
CENPS, CCDC43, RIMOC1, SUMF1, RPSA, PRMT5, FOXRED2, DCAF12, CCL20, ZNF212, ZBTB45, TTC32, TTC23L, TMX4, SULT1A4, SULT1A3, SRP68, SCAF11, RSL1D1, PSMA1, PNPT1, YAP1, PRMT3, PMS1, PHIP,
ORMDL1, NDUFC2-KCTD14, NDUFC2, TSLIG1, TRIM26, TBC1D13, RBM7, RBBP4, POMZP3, HES3, GCHFR, DNAJC10, CITED2, C11orf71, TAOK2, SLC35A5, SF3A3, RALGAPA1, M6PR, KLRG1, IMMT, HPS5, HNF4G, GTF2H1, CUL7,
COPS8, ATG3, ASNS, STAG1, REL, GTF2IRD2B, FAF1, CCDC90B, C15orf40, RBSN, PRMT2, PPIP5K2, PCSK9, HLCS, GOLIM4, GIN1, WDR27, U2SURP, SRSF11, SLC35H1, SDR39U1, RAB18, MED31, LZTR1, LRRC40,
LAMTOR5, HM13, GPT2, CRNKL1, CFAP61, C6orf120, C17orf100, BIRC2, ADPGK, ZC3H7A, STAT5B, PTRHD1, ELOVL1, CENPO, ACTR5, THAP5, SUPT16H, PPP1R11, PCTP, MTHFD1L, MRPL4, METTL2A, MESP2, KRR1, IFNAR1,
DNAJB9, ZSCAN26, ZFP1, TTPAL, TRMT2A, TMED5, RANBP1, R3HCC1, PTGES3, NDUFA12, MRPL16, MCM3, LOC112694756, GFPT1, EXOC2, EIF3CL, CCDC18, SPMIP6, ZSCAN25, TMEM70, SGO2, GARS1, FANCA, ADSL, PCCB,
LDHA, H4C4, CCNT2, ZNF891, ZNF10, TIGD2, SLC30A5, RIN3, PSMD9, MLXIP, IARS1, HSPA9, HPD, ZNF721, UGDH, PSMD14, PIGG, MRTFB, MAPKAPK3, LARS2, ISOC1, FLOT1, DNAJA2, CISH, CD302,
CIMIP6, MSH6, MOGAT1, HNRNPF, HESX1, C16orf95, APPL1, URGCP, UBE2Z, UBE2D4, TRMO, MDM4, LUC7L3, IL7, DTNBP1, TP53RK, SNAP47, NUP50, JMJD4, HPCAL1, DCPS, CDC27, BAG2, ASPH, ABT1,
SLC9A8, POLG, MORN2, DHX57, WWOX, VAMP5, UTS2R, TIPIN, SMC5, SLC12A5, RDH14, MEMO1, MAN2C1, KDM4C, GPCPD1, DDX19B, CC2D2B, ZKSCAN8, TMEM222, SPATC1L, POLR3B, NDUFB1, GPX1, EEF1AKMT2, CPSF2,
C10orf88, ZFAND5, TRIM37, TRIM27, TIMM22, TDRKH, TBCB, SUPT7L, SRSF2, SLC4A1AP, POLR2I, MRS2, MLH3, MFSD11, FAM149B1, ECD, CCDC34, SERPINB9, RPLP1, NGEF, NFE2L1, MTRF1L, MTHFD1, GCA, DHRS7

Factor: ZNF703 (zinc finger protein 703)
